# negative regulation of transcription involved in G1/S transition of mitotic cell cycle

Organism: Homo sapiens
Source: miEAA, miRPathDB GO Biological process mature

microRNAs (4):
hsa-miR-23b-3p, hsa-miR-21-5p, hsa-miR-130b-3p, hsa-miR-26a-5p
